# EPHA forward signaling

Organism: Rattus norvegicus
Source: NCI-Nature Pathway Interaction Database, Enrichment Map gene sets
Note: members projected from human orthologs

Genes (31):
- Arhgef15 (Rho guanine nucleotide exchange factor 15)
- Blk (BLK proto-oncogene, Src family tyrosine kinase)
- Cbl (Cbl proto-oncogene)
- Cdk5 (cyclin-dependent kinase 5)
- Crk (CRK proto-oncogene, adaptor protein)
- Crkl (CRK like proto-oncogene, adaptor protein)
- Efna1 (ephrin A1)
- Efna2 (ephrin A2)
- Efna3 (ephrin A3)
- Efna5 (ephrin A5)
- Epha1 (Eph receptor A1)
- Epha2 (Eph receptor A2)
- Epha3 (Eph receptor A3)
- Epha4 (Eph receptor A4)
- Epha6 (Eph receptor A6)
- Epha7 (Eph receptor A7)
- Epha8 (Eph receptor A8)
- Fgr (FGR proto-oncogene, Src family tyrosine kinase)
- Fyn (FYN proto-oncogene, Src family tyrosine kinase)
- Hck (HCK proto-oncogene, Src family tyrosine kinase)
- Lck (LCK proto-oncogene, Src family tyrosine kinase)
- Lyn (LYN proto-oncogene, Src family tyrosine kinase)
- Ngef (neuronal guanine nucleotide exchange factor)
- Pik3cg (phosphatidylinositol-4,5-bisphosphate 3-kinase, catalytic subunit gamma)
- Pik3r6 (phosphoinositide-3-kinase, regulatory subunit 6)
- Plcg1 (phospholipase C, gamma 1)
- Rhoa (ras homolog family member A)
- Src (SRC proto-oncogene, non-receptor tyrosine kinase)
- Vav2 (vav guanine nucleotide exchange factor 2)
- Vav3 (vav guanine nucleotide exchange factor 3)
- Yes1 (YES proto-oncogene 1, Src family tyrosine kinase)
